# FIMEPINOSTAT

Organism: Homo sapiens
Source: Probes & Drugs

Targets (20):
- HDAC5 (histone deacetylase 5): biochemical pActivity 6.24; cellular pActivity 6.17
- HDAC7 (histone deacetylase 7): biochemical pActivity 6.97; cellular pActivity 6.32
- KCNH2 (potassium voltage-gated channel subfamily H member 2): biochemical pActivity 4.1
- HDAC2 (histone deacetylase 2): inhibitor; biochemical pActivity 8.3; cellular pActivity 8.55
- HDAC4 (histone deacetylase 4): biochemical pActivity 6.56; cellular pActivity 6.35
- PIK3CA (phosphatidylinositol-4,5-bisphosphate 3-kinase catalytic subunit alpha): inhibitor; biochemical pActivity 7.72; cellular pActivity 7.72
- HDAC1 (histone deacetylase 1): inhibitor; biochemical pActivity 8.77; cellular pActivity 8.77
- HDAC11 (histone deacetylase 11): inhibitor; biochemical pActivity 8.27; cellular pActivity 6.88
- PIK3CG (phosphatidylinositol-4,5-bisphosphate 3-kinase catalytic subunit gamma): inhibitor, modulator; biochemical pActivity 6.51; cellular pActivity 7.41
- NCOR2 (nuclear receptor corepressor 2): cellular pActivity 8.62
- PIK3R1 (phosphoinositide-3-kinase regulatory subunit 1): biochemical pActivity 6.45; cellular pActivity 7.41
- HDAC8 (histone deacetylase 8): biochemical pActivity 6.54; cellular pActivity 7.27
- HDAC10 (histone deacetylase 10): inhibitor; biochemical pActivity 8.55; cellular pActivity 8.47
- PIK3CD (phosphatidylinositol-4,5-bisphosphate 3-kinase catalytic subunit delta): inhibitor; biochemical pActivity 7.41; drug target
- HDAC3 (histone deacetylase 3): inhibitor; biochemical pActivity 8.74
- PIK3CB (phosphatidylinositol-4,5-bisphosphate 3-kinase catalytic subunit beta): inhibitor; biochemical pActivity 7.27; cellular pActivity 7.27
- PRKDC (protein kinase, DNA-activated, catalytic subunit): biochemical pActivity 5.43
- HDAC6 (histone deacetylase 6): inhibitor; biochemical pActivity 7.57; cellular pActivity 7.47
- MTOR (mechanistic target of rapamycin kinase): biochemical pActivity 6.55
- HDAC9 (histone deacetylase 9): biochemical pActivity 6.26; cellular pActivity 6.22
